Set: culture filtrate
Species: Homo sapiens
Database: Harmonizome dataset TISSUES Text-mining Tissue Protein Expression Evidence Scores
Set type: tissue
Association: protein-tissue associations from automated text-mining of biomedical literature
Measurement: association by text-mining

Genes (221):
FLNC, ESX1, MANBA, TMSB10, NAA15, CSN1S1, CDIPT, SERPINB8, ADGRB2, HEMK2, CD4, PI3, SFTPB, SERPINA4, GANC, PIK3R5, STK16, SERPINB6, EXO1, HSPD1, JTB, PITPNM1, HEXD, SPMAP2, HAUS3,
GBA1, NLRP7, MRAP, PITX1, IL2, CHML, FRRS1L, TUB, RRS1, IRAK1BP1, SPPL2B, MFRP, CHIC2, RBSN, ALB, NPTN, TOX2, CD79A, ELF3, YJU2B, FBXO3, SPPL2A, ZNF224, MVB12A, NELFCD,
CTRL, TNF, TSKU, RNF139, EI24, PSAT1, PTBP2, TBP, CBS, RIN2, NR2E3, SIRPA, EIF3K, SRI, GALM, SDCBP, SHMT1, KIR2DL3, SNHG12, HCCAT5, SLC75A1, MMP25, ACP3, TTC34, LAP3,
INF2, CAT, IL4I1, LYZ, EGOT, ABHD14A, TYR, KIR2DL1, ALPG, ALPL, ALPP, TLR2, AMY2A, RABAC1, ZNF148, PPAN, GDF15, DRD1, SOD2, NAGA, LOX, ASAP1, NME3, NME4, IFITM1,
ASPN, AP1M2, LAMP1, LINS1, DDC, MSC, CAPNS1, GALP, RNF115, AP2M1, NONO, MGAM, IFNGR2, MAN2C1, CLPB, USE1, SCNN1D, HNRNPM, ARSH, ZNF347, MEP1B, MEP1A, KCNG1, TTK, HLA-DRB4,
EDNRA, PTBP1, GUSB, RNASE3, ISYNA1, IL10, CD27, UCHL3, PPP1R14A, ADA, SNN, PREP, YME1L1, TOP1, VEGFA, MRC1, RNASET2, CFTR, LSM4, DCTD, STIP1, PIP, DNMT3B, CEP290, GFER,
CWC15, UPRT, GLUL, GLA, DTNA, PRF1, CAPN1, MYBL1, PLOD2, LCN1, GZMA, IL4, SLC9A6, VDR, PTOV1, CTSB, SCAI, PLG, MIF, TG, TMEM245, TLR4, TMBIM4, FN1, KHDRBS3,
ALDOC, BOLL, SHC2, ITGAM, ALDOB, GML, TSPO, GNS, MANF, LATS1, CHIA, CD69, TFDP3, HSF2, DLK1, RNPEP, NME2, IL1RN, CXCL9, GLB1, IL5, NBPF8, GMPS, ARAF, DPP7,
SLC16A4, DYNLT1, NDUFB9, MED28, IL1A, MOGS, PIM2, ETFA, SLC29A2, CD248, MAP4K5, ALDOA, PDHX, REEP5, ZNF77, F12, GRB7, ACRV1, PARP1, STOM, SLC11A1
